Organism: Macaca mulatta
Source: Gene Ontology annotations
Aspect: biological process
Evidence codes: IBA biological aspect of ancestor; IEA electronic annotation

Genes annotated directly (3):
- MPC1 (mitochondrial pyruvate carrier 1): involved in, IEA; IBA
- MPC1L (mitochondrial pyruvate carrier 1 like): involved in, IBA; IEA
- MPC2 (mitochondrial pyruvate carrier 2): involved in, IBA; IEA

GO term: pyruvate import into mitochondria
The process in which pyruvate is transported from the cytosol into the mitochondrial matrix.
Identifier: GO:0006850
Parent terms: is a import into the mitochondrion; is a pyruvate transmembrane transport
